GO term: spindle assembly
Species: Xenopus tropicalis
Database: Gene Ontology annotations
Description: The aggregation, arrangement and bonding together of a set of components to form the spindle, the array of microtubules and associated molecules that serves to move duplicated chromosomes apart.
Identifier: GO:0051225
Synonyms: bipolar spindle biosynthesis; bipolar spindle formation; spindle biosynthesis; spindle formation
Parent terms: is a spindle organization; is a membraneless organelle assembly; part of chromosome segregation
Child terms with annotated genes: spindle midzone assembly (9); meiotic spindle assembly (1); mitotic spindle assembly (20)
Aspect: biological process
Evidence codes: IBA biological aspect of ancestor; IEA electronic annotation; ISS sequence or structural similarity

Genes annotated directly (4):
- aurkb (aurora kinase B): acts upstream of or within, ISS; IEA
- birc5l (baculoviral IAP repeat-containing 5 like): acts upstream of or within, ISS
- cdca9 (cell division cycle associated 9): acts upstream of or within, ISS
- incenp (inner centromere protein): acts upstream of or within, ISS

Genes annotated directly: acts upstream of or within, IEA | involved in, IBA (6):
- haus1 (HAUS augmin like complex subunit 1)
- haus2 (HAUS augmin like complex subunit 2)
- haus3 (HAUS augmin like complex subunit 3 gene 1)
- haus4 (HAUS augmin like complex subunit 4)
- haus5 (HAUS augmin like complex subunit 5)
- LOC100488859 (HAUS augmin-like complex subunit 3)

Genes annotated directly: acts upstream of or within, IEA (4):
aurka, nek2, map9, haus6

Genes annotated directly: involved in, IBA (13):
haus7, kash5, mapre1, mapre2, mapre3, ppp2r1a, ppp2r1b, sac3d1, tubgcp2, tubgcp3, tubgcp4, tubgcp5, tubgcp6

Further genes annotated to more specific terms (20):
kif23, abraxas1, prc1, prc1.2, znf207, tpx2, clasp1, ndc80, mzt1, racgap1, abraxas2, kif20b, map10, kif11, lzts2, spice1, racgap1.2, bccip, arhgef10, kif3b
